Organism: Mus musculus
Source: Gene Ontology annotations
Aspect: biological process
Evidence codes: IMP mutant phenotype

Genes annotated directly (3):
- Plxna4 (plexin A4): acts upstream of or within, IMP PMID:15814794
- Six1 (sine oculis-related homeobox 1): acts upstream of or within, IMP PMID:12874121
- Adarb1 (adenosine deaminase, RNA-specific, B1): acts upstream of or within, IMP PMID:20826656

Further genes annotated to more specific terms (9):
Egr2, Hoxa1, Hoxb1, Hoxb2, Nrp1, Nrp2, Plxna3, Sema3a, Sema3f

GO term: facial nerve morphogenesis
The process in which the anatomical structure of the facial nerve is generated and organized. This sensory and motor nerve supplies the muscles of facial expression and the expression and taste at the anterior two-thirds of the tongue. The principal branches are the superficial ophthalmic, buccal, palatine and hyomandibular. The main trunk synapses within pterygopalatine ganglion in the parotid gland and this ganglion then gives of nerve branches which supply the lacrimal gland and the mucous secreting glands of the nasal and oral cavities.
Identifier: GO:0021610
Parent terms: is a cranial nerve morphogenesis; part of facial nerve development
Child terms with annotated genes: facial nerve structural organization (10)
